Organism: Gallus gallus
Source: Gene Ontology annotations
Aspect: biological process
Evidence codes: IEA electronic annotation

Genes annotated directly (2):
- NOTCH1 (notch 1): involved in, IEA
- RBPJ (recombination signal binding protein for immunoglobulin kappa J region): involved in, IEA

Further genes annotated to more specific terms (1):
PROX1

GO term: endocardium morphogenesis
The process in which the anatomical structure of the endocardium is generated and organized. The endocardium is an anatomical structure comprised of an endothelium and an extracellular matrix that forms the innermost layer of tissue of the heart, and lines the heart chambers.
Identifier: GO:0003160
Parent terms: is a anatomical structure morphogenesis; part of endocardium development
Child terms with annotated genes: endocardium formation (1)
